SOX8 (SRY-box transcription factor 8)
Homo sapiens, ChEA3 tissue library, circulatory

Content: genes co-expressed with the factor in samples of this tissue

Co-expressed genes (300):
RPL34P17, HTR6, COL2A1, KRT31, TUBB8P10, CTD-2233C11.3, NPAS1, DACT2, KLHL29, KRTAP4-12, SYN1, FRG2GP, RP11-281B1.2, RP11-448N11.1, RPS15AP7, TUBB4BP6, RP11-232A1.2, DOT1L, ISLR2, CTD-2535P7.1, RBM22P1, RP11-526I8.2, KRT37, MXRA5Y, TMEM132E,
RPS15AP32, NEUROD4, KRT33B, GAPDHP23, RPSAP22, ZNF736P1Y, SMARCE1P7, MESTP2, PPP1R14C, RPSAP52, RP11-158N24.1, DAB1, TUBB2BP1, TMF1P1, AC234582.2, PCSK9, COX6CP11, RPL31P33, LDHAP1, NGEF, RP11-45J1.1, SYNDIG1, WNT2, SERPINB4, RP11-147I11.1,
KRT34, KCNIP3, SPHK1, TUBB8P6, GAPDHP20, TET3, KRT18P49, AK4P2, NOP14, PPRC1, UTF1, FRMPD3, FOSL1, DPYSL4, RRP12, KCTD8, LDHAP4, CTD-2057J6.1, CAPN15, TSEN2P1, LRIT3, DEFB136, GAPDHP64, CSRNP2, EHD1,
NKAIN1, KRT18P24, SLC8A2, CNKSR1, MTCYBP29, ASS1P9, TPI1P4, WFDC6, SURF6, PPP1R18, MYC, USP36, FERMT3, KCTD5, RRS1, RP11-372K20.1, ACSM4, CDC42EP1, STX1A, RP11-546B8.1, POMC, KCNG3, USP18, KCNK9, LY6G6C,
SMTNL1, BMP2, MIA-RAB4B, ACR, ATE1OSP, SLC25A22, RRH, CMPK2, FLNC, EPPIN-WFDC6, FBXO39, EXOC7P1, CEP170B, GAL3ST1, ZNF469, SRMS, IFNA20P, MAP1S, RASA3, POM121L1P, RSAD2, OR7E115P, IFIT1, NPW, ATP10A,
TEKT1, IFIT3, DGCR8, CPLX3, MC5R, GAK, DOK1, MX1, TWNK, OASL, CTD-2649C14.1, RP1-182O16.2, GDF6, IFNL4, CSRNP1, HSD3B2, CTD-2046J7.1, IFIH1, NHLH1, DCLRE1CP1, LRRC59, ATP2B3, DLX3, KRT10-AS1, FARSA,
MYD88, TECTA, ARL14, SMIM23, CYP1A1, PITX3, LY6E, FAM194C, RIGI, INA, GNAT1, ZYX, KIFC3, SH3GL2, RP11-113K21.3, ISG15, SPRY2, HELZ2, GPSM1, IFITM1, CEACAM20, CD274, IRF7, EPSTI1, ZNF672,
IFIT5, OAS2, OAS1, IL17D, RP11-108F13.2, PALM2AKAP2, HERC6, SHFL, SNAPC1, TMT1B, RP4-641G12.3, CCNYL1, DHX37, SACK1G, PPP1R15A, CH17-12M21.1, AC000095.9, AMH, PHRF1, ABCB11, TDRD7, IFI6, KLRG2, ETV7, PRPS1,
OAS3, CGREF1, MUC13, EPHA8, RIPOR1, FUT7, SLC35G2, FBRS, SLC25A28, RMDN3, NPBWR1, ZNF316, SH3RF1, ARPC5L, MX2, ARL8A, TMEM121B, XPO5, RP11-1348G14.6, BATF2, AKAP17A, OTUD3, SYT7, RTP4, AC004231.7,
PRG4, MATN1, SUPT6H, ACTG1P19, CTD-2285G11.1, ZNFX1, SMTN, DASS-161H22.6, EEF1A1P2, RPS11P1, VN1R12P, RP11-476C8.2, KRT18P50, OR2K2, RPS20P23, DDX60L, CHIC2, PDLIM4, SP110, KRT18P26, PSAPL1, NXF1, GRIK4, AHCYP3, EIF4G1,
NXF5, SHISA5, PTBP1, VWA3A, DTX3L, NLRP9, RP11-694I15.7, HSD17B3, RP11-7G12.1, SLC10A5, GJB4, PML, PYY2, MICAL2, UNC5CL, SEMA7A, TRPM1, SULT4A1, BAG1, NOL10, EGFL7, DNMBP, ISLR, PNPT1, ERN1,
RASSF1, PALM, TUBB8P5, C1QL2, SUSD2, SERPINB3, CLASRP, ZRSR2P1, ADPRS, FCRLB, PARP10, TRIM14, GAPDHP75, PNO1, PRDM4, GABRR2, SLC38A5, ZC3H3, CACNA1B, SNAPC2, IFIT2, MGLL, RP11-467M13.2, RP11-680G24.1, RPS7P12
